intracellular sterol transport
Saccharomyces cerevisiae S288C, Gene Ontology annotations

The directed movement of sterols within cells.

Identifier: GO:0032366
Parent terms: is a sterol transport; is a intracellular lipid transport
Aspect: biological process
Evidence codes: IBA biological aspect of ancestor; IDA direct assay; IEA electronic annotation; IGI genetic interaction; IMP mutant phenotype; ISS sequence or structural similarity

Genes annotated directly (9):
- ARV1 (sterol homeostasis protein ARV1): involved in, IMP PMID:15173322; IEA
- DET1 (acid phosphatase DET1): involved in, IMP PMID:19060182; IBA
- LAM1 (Lam1p): involved in, IMP PMID:26001273; IEA
- LAM4 (Lam4p): involved in, IBA
- LAM5 (Lam5p): involved in, IBA; ISS PMID:25987606
- LAM6 (Lam6p): involved in, IDA PMID:25987606; IBA
- NPC2 (sterol transporter): involved in, IGI with UniProtKB:P61916 PMID:16278452; IEA
- SIP3 (Sip3p): involved in, IMP PMID:26001273; IEA
- YSP2 (Ysp2p): involved in, IMP PMID:26001273; IBA
